Organism: Homo sapiens
Source: Enrichr library Rare Diseases GeneRIF Gene Lists
Set type: genes associated with a disease
Resource: https://www.ncbi.nlm.nih.gov/gene/about-generif

Genes (96):
AAAS, ABCB1, ABCC1, ABCD1, ADM, AIRE, BACH2, BRAF, CCR2, CCR5, CD226, CD274, CD44, CD69, CDKN1C, CHGA, CIITA, CLEC16A, CLEC2D, COMP, CTLA4, CXCL10, CXCR4, CYP21A2, CYP27B1,
DDC, DNASE1, ERBB3, FCGR2A, FCGR3A, FCGR3B, FCRL3, FKBP5, FOXD3, FOXP3, GALNT3, GAST, GATA1, GATA3, GK, GPR174, GSTT1, HLA-A, HLA-B, HLA-DQA1, HLA-DQB1, HLA-DRB1, HSD11B1, HSD17B1, HSD3B2,
IFIH1, IFNAR1, IL2, IL21, IL2RA, INS, LY96, MAVS, MC2R, MC3R, MC5R, MICA, MIR150, MIR200A, MIR200B, MIR200C, MIR21, MLLT11, MMP1, MRAP, NFATC1, NLRP1, NR0B1, NR3C1, NR5A1,
PCNA, PDCD1, PEPD, PTPN11, PTPN2, PTPN22, SAMD9, SFTPA1, SFTPA2, SFTPD, SH2B3, SIAE, STAR, STAT4, SUMO4, TCF7, TLR3, TNFRSF11B, TRIM28, TSGA10, VDR

Set: Addison's disease
